microRNA set: cell fate determination (GO:0001709)
Species: Homo sapiens
Database: miEAA, GO Annotations indirect mature

microRNAs (213):
hsa-let-7b-5p, hsa-let-7c-5p, hsa-miR-1-3p, hsa-miR-101-3p, hsa-miR-103a-3p, hsa-miR-106a-5p, hsa-miR-106b-5p, hsa-miR-107, hsa-miR-10b-3p, hsa-miR-10b-5p, hsa-miR-1207-5p, hsa-miR-1237-3p, hsa-miR-1237-5p, hsa-miR-124-3p, hsa-miR-1248, hsa-miR-125a-5p, hsa-miR-125b-5p, hsa-miR-1264, hsa-miR-1271-5p, hsa-miR-1305, hsa-miR-130b-3p, hsa-miR-130b-5p, hsa-miR-132-3p, hsa-miR-1321, hsa-miR-133a-3p,
hsa-miR-133b, hsa-miR-137-3p, hsa-miR-139-5p, hsa-miR-141-3p, hsa-miR-143-3p, hsa-miR-144-3p, hsa-miR-145-5p, hsa-miR-1469, hsa-miR-146a-5p, hsa-miR-148b-5p, hsa-miR-151a-3p, hsa-miR-153-3p, hsa-miR-155-5p, hsa-miR-15a-5p, hsa-miR-15b-5p, hsa-miR-16-5p, hsa-miR-17-5p, hsa-miR-181a-5p, hsa-miR-181b-5p, hsa-miR-181c-5p, hsa-miR-182-5p, hsa-miR-183-5p, hsa-miR-186-5p, hsa-miR-18a-3p, hsa-miR-1909-3p,
hsa-miR-191-5p, hsa-miR-192-3p, hsa-miR-193a-3p, hsa-miR-193b-3p, hsa-miR-195-5p, hsa-miR-196a-5p, hsa-miR-199a-5p, hsa-miR-199b-5p, hsa-miR-200a-3p, hsa-miR-200c-3p, hsa-miR-205-5p, hsa-miR-20a-5p, hsa-miR-20b-5p, hsa-miR-21-5p, hsa-miR-210-5p, hsa-miR-211-3p, hsa-miR-214-3p, hsa-miR-2277-5p, hsa-miR-23b-3p, hsa-miR-24-3p, hsa-miR-25-3p, hsa-miR-26a-5p, hsa-miR-26b-5p, hsa-miR-27a-3p, hsa-miR-27b-3p,
hsa-miR-29a-3p, hsa-miR-29b-1-5p, hsa-miR-29b-3p, hsa-miR-29c-3p, hsa-miR-302b-3p, hsa-miR-30c-5p, hsa-miR-30d-5p, hsa-miR-3124-3p, hsa-miR-3127-3p, hsa-miR-3127-5p, hsa-miR-3148, hsa-miR-3153, hsa-miR-3184-3p, hsa-miR-3184-5p, hsa-miR-32-5p, hsa-miR-320a-3p, hsa-miR-320b, hsa-miR-320c, hsa-miR-320d, hsa-miR-326, hsa-miR-335-5p, hsa-miR-339-3p, hsa-miR-34a-5p, hsa-miR-34b-3p, hsa-miR-34c-5p,
hsa-miR-3613-3p, hsa-miR-3671, hsa-miR-3679-3p, hsa-miR-375-3p, hsa-miR-3912-5p, hsa-miR-3942-3p, hsa-miR-3942-5p, hsa-miR-410-3p, hsa-miR-423-5p, hsa-miR-424-5p, hsa-miR-4270, hsa-miR-4274, hsa-miR-4282, hsa-miR-4293, hsa-miR-4429, hsa-miR-4441, hsa-miR-4452, hsa-miR-4480, hsa-miR-4488, hsa-miR-4524a-5p, hsa-miR-4524b-5p, hsa-miR-4639-3p, hsa-miR-4649-5p, hsa-miR-4688, hsa-miR-4697-5p,
hsa-miR-4698, hsa-miR-4703-5p, hsa-miR-4736, hsa-miR-4739, hsa-miR-4749-3p, hsa-miR-4753-3p, hsa-miR-4756-5p, hsa-miR-4763-3p, hsa-miR-4773, hsa-miR-486-3p, hsa-miR-495-3p, hsa-miR-497-5p, hsa-miR-5000-5p, hsa-miR-5003-3p, hsa-miR-503-5p, hsa-miR-5090, hsa-miR-5100, hsa-miR-512-5p, hsa-miR-515-5p, hsa-miR-518a-5p, hsa-miR-5193, hsa-miR-519d-3p, hsa-miR-519d-5p, hsa-miR-519e-5p, hsa-miR-524-5p,
hsa-miR-543, hsa-miR-545-5p, hsa-miR-562, hsa-miR-5682, hsa-miR-5688, hsa-miR-5695, hsa-miR-5697, hsa-miR-570-3p, hsa-miR-582-5p, hsa-miR-589-3p, hsa-miR-596, hsa-miR-607, hsa-miR-615-3p, hsa-miR-646, hsa-miR-6508-5p, hsa-miR-660-3p, hsa-miR-661, hsa-miR-6721-5p, hsa-miR-6722-3p, hsa-miR-6729-5p, hsa-miR-6733-5p, hsa-miR-6739-5p, hsa-miR-6743-5p, hsa-miR-6747-3p, hsa-miR-6749-3p,
hsa-miR-6754-5p, hsa-miR-6756-3p, hsa-miR-6757-5p, hsa-miR-6771-3p, hsa-miR-6775-5p, hsa-miR-6778-3p, hsa-miR-6783-5p, hsa-miR-6791-3p, hsa-miR-6794-3p, hsa-miR-6805-5p, hsa-miR-6826-5p, hsa-miR-6829-3p, hsa-miR-6836-3p, hsa-miR-6838-5p, hsa-miR-6868-3p, hsa-miR-6871-3p, hsa-miR-7106-5p, hsa-miR-7150, hsa-miR-7153-3p, hsa-miR-7159-3p, hsa-miR-744-5p, hsa-miR-761, hsa-miR-766-5p, hsa-miR-767-5p, hsa-miR-7702,
hsa-miR-8063, hsa-miR-8065, hsa-miR-8067, hsa-miR-8080, hsa-miR-876-3p, hsa-miR-892b, hsa-miR-9-3p, hsa-miR-9-5p, hsa-miR-92a-3p, hsa-miR-92b-3p, hsa-miR-93-5p, hsa-miR-96-5p, hsa-miR-98-5p
